# PE(20:2(11Z,14Z)/18:2(9Z,12Z))

Organism: Homo sapiens
Source: Harmonizome dataset HMDB Metabolites of Enzymes
Set type: metabolite
Association: protein-metabolite associations by manual literature curation
Measurement: association by literature curation

Genes (42):
ABHD4, ATP10A, ATP10B, ATP10D, ATP11A, ATP11B, ATP11C, ATP8A1, ATP8A2, ATP8B1, ATP8B2, ATP8B3, ATP8B4, ATP9A, CEPT1, NAPEPLD, PEBP1, PEBP4, PEMT, PISD, PLA2G10, PLA2G12B, PLA2G1B, PLA2G2D, PLA2G2E,
PLA2G2F, PLA2G3, PLA2G4A, PLA2G4B, PLA2G5, PLA2G6, PLD1, PLD2, PLD3, PLD4, PLSCR1, PLSCR2, PLSCR3, PLSCR4, PLSCR5, PLTP, SELENOI

Link: http://www.hmdb.ca/metabolites/HMDB09291
